# GEMIN2

Organism: Homo sapiens
Source: miEAA, miRTarBase mature

microRNAs (17):
hsa-miR-200a-3p, hsa-miR-200c-3p, hsa-miR-219a-2-3p, hsa-miR-219b-3p, hsa-miR-25-3p, hsa-miR-32-5p, hsa-miR-363-3p, hsa-miR-367-3p, hsa-miR-4426, hsa-miR-4427, hsa-miR-4647, hsa-miR-4662b, hsa-miR-4680-3p, hsa-miR-5187-3p, hsa-miR-576-3p, hsa-miR-92a-3p, hsa-miR-92b-3p
